Organism: Gallus gallus
Source: Gene Ontology annotations
Aspect: molecular function
Evidence codes: IBA biological aspect of ancestor; IEA electronic annotation; ISS sequence or structural similarity

Genes annotated directly (5):
- SLC9A9 (solute carrier family 9 member A9): enables, IBA; IEA
- LETM1 (leucine zipper and EF-hand containing transmembrane protein 1): enables, ISS
- SLC9A6 (solute carrier family 9 member A6): enables, IBA; IEA
- SLC9A8 (solute carrier family 9 member A8): enables, IBA; IEA
- TMCO3 (transmembrane and coiled-coil domains 3): enables, IEA

Genes annotated directly: enables, IBA (6):
SLC9A2, LOC422276, SLC9A4, SLC9A3, SLC9A5, SLC9A7

GO term: potassium:proton antiporter activity
Enables the transfer of a solute or solutes from one side of a membrane to the other according to the reaction: K+(in) + H+(out) = K+(out) + H+(in).
Identifier: GO:0015386
Synonyms: potassium:hydrogen antiporter activity
Parent terms: is a solute:potassium antiporter activity; is a metal cation:proton antiporter activity
